ZNF84 human tf ARCHS4 coexpression
Homo sapiens, Enrichr library ARCHS4 TFs Coexp

Set type: genes whose expression correlates most with the named gene across public RNA-seq samples
Resource: http://amp.pharm.mssm.edu/archs4

Genes (299):
AASDHPPT, ABI2, AC004980.10, AC005776.1, AC021876.4, AC024560.3, AC090774.2, AC159540.14, ACVR2A, ADD2, ADGRB3, AGO3, AKAP9, AL590762.10, ANK2, ANKRD36, ANKRD36B, ANKRD36C, ANKS1B, APC, ARG2, ARID4A, ARMCX7P, ARMH4, ATAT1,
ATRX, BAZ1B, BAZ2B, BBS2, BEX1, BMPR1A, BRWD1, BTF3L4, C18orf32, C9orf72, CACNA1E, CALM2, CAMSAP1, CAND1, CBX5, CCDC148, CCDC171, CCDC38, CCDC88A, CCDC90B, CDH2, CDK17, CEP170, CEP78, CEP95,
CEP97, CHD7, CHL1, CPLANE1, CRB1, CRMP1, CSRNP3, CTNNA2, CXADR, DAAM1, DCLRE1C, DCTN4, DCX, DDHD2, DDX5, DERL2, DNAH10OS, DNAJC28, DPYSL2, DPYSL4, DPYSL5, DST, DTWD1, EDA2R, EFCAB3,
ELAVL2, ENAH, ENOX1, ERCC6L2, ERV3-1, FAM117B, FAM13C, FAXC, FEZ1, FNBP1L, FSCN2, FSD1L, FXYD6, FZD3, GABRA4, GAD1, GAP43, GDAP1, GNG2, GPHN, GPRASP3, GSTA4, H3-3A, HDAC2, HECTD2,
HFM1, HNRNPDL, HNRNPH2, HSDL1, HSF2, HSPA14, IFT81, IFT88, IGKV1D-17, INSL3, IP6K2, ITFG1, JAKMIP2, KIAA1549, KIDINS220, KIF21A, KIF27, KIR3DX1, KLHL7, KRT8P47, LCORL, LRRC40, LRRC49, LRRC7, LSAMP,
MAB21L1, MAGED4, MAGED4B, MAGI1, MAP1B, MAP2, MAPK10, MARCHF6, MARCKS, MBD5, METTL6, MFSD8, MLLT11, MORF4L1, MRPL42, MSANTD3-TMEFF1, MSANTD4, MYEF2, N4BP2L2, NBEA, NCBP2, NOVA1, NR2C1, NRCAM, NREP,
NSD3, NUDT10, NUDT11, NUDT3, OTUB2, PAFAH1B3, PAK3, PAK5, PATE4, PAX3, PCDHA10, PCDHB2, PCDHB3, PDK1, PFN2, PGAP1, PHIP, PIANP, PIK3R3, PJA1, PLPPR5, POU3F3, PTBP2, PTMAP1, PTPN4,
PTPRD, RAB2B, RAB5CP1, RAD17, RANBP17, RARS1P1, REV3L, RFX3, RGS17, RIMKLB, RIT2, RO60, RP1-76C18.1, RP11-1023L17.1, RP11-113K21.3, RP11-157D18.2, RP11-203I16.7, RP11-335E14.1, RP11-344E13.1, RP11-382A20.3, RP11-420K10.1, RP11-460E7.8, RP11-484L7.2, RP11-631M6.2, RP11-762H8.2,
RP3-403A15.5, RP3-415N12.1, RP3-449O17.1, RP4-635E18.9, RP5-837I24.5, RPL23AP34, RPL4P6, RPL5P23, RSF1, RSPRY1, RTF1, RUFY2, RUFY3, SANBR, SCHIP1, SCN1A, SCN3A, SCN3B, SEC22A, SEPTIN7, SETBP1, SLC25A36, SLC6A15, SLF2, SNRPGP10,
SOX11, SOX4, SRGAP1, SRGAP3, SRP9, SRPK2, SRSF12, SRSF6, SSBP2, ST7L, ST8SIA2, STARD4, STAU2, STMN1, STOX2, TARBP1, TBCK, TCEAL7, TCEANC, TCF4, TET1, TIA1, TMCC1, TMEM132B, TMEM35A,
TMSB15A, TNKS, TNRC6C, TPSG1, TRIM2, TTC3, TUBA1A, TUBB2B, TUBB4BP2, TXNL1, UBE2V2, USP33, USP9Y, VEZT, VN1R76P, WSB1, YWHAQ, ZC2HC1A, ZDHHC15, ZFP14, ZNF14, ZNF140, ZNF234, ZNF254, ZNF260,
ZNF271P, ZNF285, ZNF286A, ZNF292, ZNF300, ZNF33B, ZNF37A, ZNF382, ZNF397, ZNF418, ZNF426, ZNF462, ZNF518B, ZNF532, ZNF542P, ZNF626, ZNF644, ZNF669, ZNF674, ZNF714, ZNF738, ZNF891, ZNF93, ZNF99
